# MP_ABNORMAL_NEUROTRANSMITTER_SECRETION

Organism: Mus musculus
Source: MSigDB 2026.2.Mm, Mammalian Phenotype Ontology

anomaly in the production or release of endogenous signaling molecules into a synaptic cleft; neurotransmitters are released on excitation from the axon terminal of a presynaptic neuron of the central or peripheral nervous system and travel across the synaptic cleft to either excite or inhibit the target cell

Members (67):
- Gfra1 (glial cell line derived neurotrophic factor family receptor alpha 1)
- Vamp2 (vesicle-associated membrane protein 2)
- Tafa5 (TAFA chemokine like family member 5)
- Clrn1 (clarin 1)
- Nos1 (nitric oxide synthase 1, neuronal)
- Elovl4 (ELOVL fatty acid elongase 4)
- Syn1 (synapsin I)
- Adgrl1 (adhesion G protein-coupled receptor L1)
- Kcnj6 (potassium inwardly-rectifying channel, subfamily J, member 6)
- Syt1 (synaptotagmin I)
- Dlg4 (discs large MAGUK scaffold protein 4)
- Sstr2 (somatostatin receptor 2)
- Ret (ret proto-oncogene)
- Clta (clathrin light chain A)
- Slc5a7 (solute carrier family 5 (choline transporter), member 7)
- Nos3 (nitric oxide synthase 3, endothelial cell)
- Chrm5 (cholinergic receptor, muscarinic 5)
- Tac2 (tachykinin 2)
- Uchl1 (ubiquitin carboxy-terminal hydrolase L1)
- Nr2f6 (nuclear receptor subfamily 2, group F, member 6)
- Slc18a3 (solute carrier family 18 (vesicular monoamine), member 3)
- Ap3m2 (adaptor-related protein complex 3, mu 2 subunit)
- Ap3d1 (adaptor-related protein complex 3, delta 1 subunit)
- Drg2 (developmentally regulated GTP binding protein 2)
- Ppfia3 (protein tyrosine phosphatase, receptor type, f polypeptide (PTPRF), interacting protein (liprin), alpha 3)
- Usp14 (ubiquitin specific peptidase 14)
- Gdnf (glial cell line derived neurotrophic factor)
- Stxbp1 (syntaxin binding protein 1)
- Sstr1 (somatostatin receptor 1)
- Eef1a2 (eukaryotic translation elongation factor 1 alpha 2)
- Entpd1 (ectonucleoside triphosphate diphosphohydrolase 1)
- Slc25a12 (solute carrier family 25 (mitochondrial carrier, Aralar), member 12)
- Chrna4 (cholinergic receptor, nicotinic, alpha polypeptide 4)
- Rora (RAR-related orphan receptor alpha)
- Cbarp (calcium channel, voltage-dependent, beta subunit associated regulatory protein)
- Snap25 (synaptosomal-associated protein 25)
- Mapk8ip2 (mitogen-activated protein kinase 8 interacting protein 2)
- Prmt8 (protein arginine N-methyltransferase 8)
- Setd1a (SET domain containing 1A)
- Slc18a2 (solute carrier family 18 (vesicular monoamine), member 2)
- Cdh2 (cadherin 2)
- Slc1a3 (solute carrier family 1 (glial high affinity glutamate transporter), member 3)
- Slc32a1 (solute carrier family 32 (GABA vesicular transporter), member 1)
- Slc6a3 (solute carrier family 6 (neurotransmitter transporter, dopamine), member 3)
- St3gal5 (ST3 beta-galactoside alpha-2,3-sialyltransferase 5)
- Pclo (piccolo (presynaptic cytomatrix protein))
- Stxbp5l (syntaxin binding protein 5-like)
- Unc13a (unc-13 homolog A)
- Lrrk2 (leucine-rich repeat kinase 2)
- Cacna2d2 (calcium channel, voltage-dependent, alpha 2/delta subunit 2)
- Nrtn (neurturin)
- Syt2 (synaptotagmin II)
- Slc6a1 (solute carrier family 6 (neurotransmitter transporter, GABA), member 1)
- Col13a1 (collagen, type XIII, alpha 1)
- Nrxn1 (neurexin I)
- Gdi1 (GDP dissociation inhibitor 1)
- Slc9a9 (solute carrier family 9 (sodium/hydrogen exchanger), member 9)
- Mapk9 (mitogen-activated protein kinase 9)
- Slc17a8 (solute carrier family 17 (sodium-dependent inorganic phosphate cotransporter), member 8)
- Chrd (chordin)
- Ip6k1 (inositol hexaphosphate kinase 1)
- Rab3gap1 (RAB3 GTPase activating protein subunit 1)
- Oprk1 (opioid receptor, kappa 1)
- Rbfox3 (RNA binding protein, fox-1 homolog (C. elegans) 3)
- Adra2a (adrenergic receptor, alpha 2a)
- Hrh3 (histamine receptor H3)
- Cacna1a (calcium channel, voltage-dependent, P/Q type, alpha 1A subunit)

Exact source: MP:0005445
